Organism: Mus musculus
Source: miEAA, GO Annotations indirect mature

microRNAs (5):
- mmu-miR-682
- mmu-miR-301b-3p
- mmu-miR-7b-5p
- mmu-miR-340-5p
- mmu-miR-19b-3p

microRNA set: lysosomal lumen acidification (GO:0007042)
